Set: GOBP_REGULATION_OF_RIBOSOME_BIOGENESIS
Species: Mus musculus
Database: MSigDB 2026.2.Mm, GO biological process
Description: regulation of ribosome biogenesis
Exact source: GO:0090069

Members (12):
Nudt16, Zfp574, Cinp, Mettl18, Afg2b, Pten, Kat2b, Cdkn2a, Usp16, Airim, Rbm10, Afg2a
